GO term: RNA endonuclease activity producing 3'-phosphomonoesters, hydrolytic mechanism
Species: Caenorhabditis elegans
Database: Gene Ontology annotations
Description: Catalysis of the hydrolysis of ester linkages within ribonucleic acids by creating internal breaks to yield 3'-phosphomonoesters.
Identifier: GO:0016892
Synonyms: endoribonuclease activity, producing 3'-phosphomonoesters; endoribonuclease activity, producing other than 5'-phosphomonoesters
Parent terms: is a RNA endonuclease activity; is a hydrolase activity, acting on ester bonds
Aspect: molecular function
Evidence codes: IDA direct assay

Genes annotated directly (2):
- alg-1 (Protein argonaute-1): enables, IDA PMID:22904066
- alg-2 (Protein argonaute-1): enables, IDA PMID:22904066
